Disease: chylomicron retention disease
Species: Caenorhabditis elegans
Database: Alliance of Genome Resources disease annotations
Description: A lipid metabolism disorder characterized by malnutrition, failure to thrive, growth failure, vitamin E deficiency and the absence of chylomicrons and apolipoprotein B48 post-prandially. It has an autosomal recessive inheritance pattern and has material basis in mutations in the SAR1B gene on chromosome 5q31.1.
Identifier: DOID:0060357
Synonyms: ANDD; Anderson disease; Anderson syndrome; CMRD; hypobetalipoproteinemia with accumulation of apolipoprotein B-like protein in intestinal cells; lipid transport defect of intestine
Parent terms: is a hypobetalipoproteinemia; is a Malabsorption Syndromes
Evidence codes: IEA electronic annotation

Associated genes (3):
- sar-1 (Small COPII coat GTPase SAR1): implicated via orthology, IEA based on SAR1 (Sce), SAR1B (Hsa), Sar1b (Mmu), sar1b (Dre)
- Y54F10AR.1 (Phosphatidylinositol transfer protein N-terminal domain-containing protein): implicated via orthology, IEA based on Pitpna (Mmu)
- Y71G12B.17 (Phosphatidylinositol transfer protein N-terminal domain-containing protein): implicated via orthology, IEA based on Pitpna (Mmu)
